Organism: Rattus norvegicus
Source: DrugCentral

Targets (3):
- Slc6a2 (solute carrier family 6 member 2): pKi 8.4; transporter
- Slc6a3 (solute carrier family 6 member 3): pKi 7.59; transporter
- Slc6a4 (solute carrier family 6 member 4): pKi 6.06; transporter

Compound: nomifensine
